OXR1
Homo sapiens, Harmonizome dataset Pathway Commons Protein-Protein Interactions

oxidation resistance 1.  (NCBI Entrez Gene Database, 55074)

Link: http://www.ncbi.nlm.nih.gov/gene/55074
Set type: interacting protein
Association: protein-protein associations from low-throughput or high-throughput protein-protein interaction data
Measurement: association by data aggregation

Genes (43):
ACOT11, APOE, BDH2, BOLA2, BTF3L4, CLU, DIAPH1, DMAC2L, EEF1B2, EIF4A3, EIF5B, GADD45GIP1, GFER, GTF2E1, H1-0, HIKESHI, KIFBP, LIG4, MDP1, MIEN1, MRPL22, MRPL23, MTIF3, MTRES1, MYO18A,
NDUFB4, NDUFB8, NMI, NRDC, NT5C, PARP4, PAXX, PRMT1, RABGGTB, RPL24, RPS15, SNCA, SUGT1, SULT1A2, TOLLIP, TSLIG1, UFM1, VPS35
